# prostaglandin-E synthase activity

Organism: Danio rerio
Source: Gene Ontology annotations
Aspect: molecular function
Evidence codes: IBA biological aspect of ancestor; IEA electronic annotation; IMP mutant phenotype

Catalysis of the reaction: prostaglandin H(2) = prostaglandin E(2).

Genes annotated directly (1):
- ptges (prostaglandin E synthase): enables, IMP PMID:16391234; IEA; IBA

Identifier: GO:0050220
Parent terms: is a intramolecular oxidoreductase activity
